Relations of Homo sapiens COL5A2 in curated interaction databases, through Pathway Commons

COL5A2 interacts with BMI1 (IntAct) [PMID 34316702]; BMP1 (HPRD) [PMID 11741999]; CHMP4B (BioGRID) [PMID 31586073]; CHMP4C (BioGRID) [PMID 31586073]; DDR1 (HPRD) [PMID 9659900]; DDX39A (BioGRID) [PMID 32393512]; ECT2 (BioGRID) [PMID 31586073]; EWSR1 (BioGRID) [PMID 24999758]; KIF14 (BioGRID) [PMID 31586073]; LAIR2 (BioGRID) [PMID 33961781]; MOB3C (BioGRID) [PMID 37536630]; NES (IntAct/BioGRID) [PMID 30021884]; PRNP (BioGRID) [PMID 36543142]; PXN (BIND) [PMID 15163412]; RAF1 (BioGRID) [PMID 36244648]; TGM2 (IntAct/BioGRID) [PMID 26496610].
COL5A2 is in a complex with COL11A1 (IntAct) [PMID 1916105, 14681455, 17876790]; COL5A1 (IntAct) [PMID 1916105, 14681455, 17876790, 37158802]; COL5A3 (IntAct) [PMID 1916105, 14681455, 17876790, 37158802].